Organism: Bos taurus
Source: Gene Ontology annotations
Aspect: biological process
Evidence codes: IDA direct assay; ISS sequence or structural similarity

Genes annotated directly (3):
- TGM3 (transglutaminase 3): involved in, ISS
- F13A1 (coagulation factor XIII A chain): involved in, ISS
- TGM2 (transglutaminase 2): involved in, IDA PMID:9880554

GO term: peptide cross-linking
The formation of a covalent cross-link between or within protein chains.
Identifier: GO:0018149
Parent terms: is a protein modification process
